response to carbohydrate (GO:0009743)
Mus musculus, miEAA, GO Annotations indirect mature

microRNAs (1):
mmu-miR-122-5p
